Organism: Xenopus laevis
Source: Gene Ontology annotations
Aspect: biological process
Evidence codes: ISS sequence or structural similarity

Genes annotated directly (2):
- fmr1.S (fragile X messenger ribonucleoprotein 1 S homeolog): acts upstream of or within, ISS
- fmr1.L (fragile X messenger ribonucleoprotein 1 L homeolog): acts upstream of or within, ISS

GO term: regulation of neurotransmitter secretion
Any process that modulates the frequency, rate or extent of the regulated release of a neurotransmitter from a cell.
Identifier: GO:0046928
Parent terms: is a modulation of chemical synaptic transmission; is a regulation of neurotransmitter transport; is a regulation of secretion by cell
Regulates: regulates neurotransmitter secretion
Child terms with annotated genes: regulation of synaptic vesicle exocytosis (2)
